Gene set: Familial adenomatous polyposis
Species: Homo sapiens
Database: Enrichr library Rare Diseases AutoRIF Gene Lists
Set type: genes associated with a disease
Resource: https://amp.pharm.mssm.edu/geneshot/

Genes (106):
DKK1 PMS2 BAX PIK3CA POLD1 AXIN1 CDH1 WNT3 KIT BRCA1 CD4 NODAL DLD LOX OGG1 APC2 FAP PGD BRAF FBXW7 IL10 NF1 STK11 IQGAP1 LEF1
MYC PHIP PSD RPE MMUT JUP CCND1 WNT3A MTOR HGF HCCS GSK3B PTEN DLG1 CDKN1A DNMT1 DCC BMPR1A RHO BIRC5 ERBB2 AXIN2 SFRP1 POLE BRCA2
MSH2 KRAS APC WNT5A TP53 GAN BUB1 SRC RET SMAD3 APCS TCF7L2 HP TNF MAPRE1 VHL ATM PLA2G2A SMAD4 ARHGEF1 PCNA TCF4 STAT3 CD44 COIL
PTGS1 TG MKI67 CASP3 NRAS CEACAM5 MLH1 MGMT MUC2 RASSF1 FAS CTNNB1 MUTYH CDX2 EGFR MSH6 MEN1 MBP PTGS2 CDH13 WNT1 CDKN2A EGF CDC42 LGR5
MCC RB1 RAC1 GSTP1 CTNNA1 EPCAM
